RNA polymerase III cis-regulatory region sequence-specific DNA binding
Nakaseomyces glabratus CBS 138, Gene Ontology annotations

Binding to a specific upstream regulatory DNA sequence (transcription factor recognition sequence or binding site) located in cis relative to the transcription start site (i.e., on the same strand of DNA) of a gene transcribed by RNA polymerase III. The transcribed region might be contain a single gene or a cistron containing multiple genes.

Identifier: GO:0000992
Parent terms: is a cis-regulatory region sequence-specific DNA binding; is a RNA polymerase III transcription regulatory region sequence-specific DNA binding
Child terms with annotated genes: RNA polymerase III type 3 promoter sequence-specific DNA binding (2)
Aspect: molecular function
Evidence codes: IEA electronic annotation

Genes annotated directly (1):
- CAGL0J09878g: enables, IEA

Further genes annotated to more specific terms (2):
- CAGL0I06688g
- CAGL0F08151g
